Phenotype: Multiple lentigines
Species: Homo sapiens
Database: Human Phenotype Ontology gene annotations
Description: Presence of an unusually high number of lentigines (singular: lentigo), which are flat, tan to brown oval spots.
Identifier: HP:0001003
Parent terms: is a Hypermelanotic macule

Genes with this phenotype in their diseases (17):
- BRAF (B-Raf proto-oncogene, serine/threonine kinase): cardiofaciocutaneous syndrome 1 (OMIM:115150, 5/17); Cardiofaciocutaneous syndrome (ORPHA:1340, frequent); LEOPARD syndrome 3 (OMIM:613707, 2/2); 1 more
- DSTYK (dual serine/threonine and tyrosine protein kinase): Autosomal recessive spastic paraplegia type 23 (ORPHA:101003, frequent); hereditary spastic paraplegia 23 (OMIM:270750, 4/4)
- GTF2H4 (general transcription factor IIH subunit 4): (OMIM:621435, 1/1)
- KITLG (KIT ligand): hyperpigmentation with or without hypopigmentation, familial progressive (OMIM:145250)
- KRAS (KRas proto-oncogene, GTPase): cardiofaciocutaneous syndrome 1 (OMIM:115150, 5/17); Cardiofaciocutaneous syndrome (ORPHA:1340, frequent)
- MAP2K1 (mitogen-activated protein kinase kinase 1): cardiofaciocutaneous syndrome 1 (OMIM:115150, 5/17); Cardiofaciocutaneous syndrome (ORPHA:1340, frequent)
- MAP2K2 (mitogen-activated protein kinase kinase 2): cardiofaciocutaneous syndrome 4 (OMIM:615280, 3/3); cardiofaciocutaneous syndrome 1 (OMIM:115150, 5/17); Cardiofaciocutaneous syndrome (ORPHA:1340, frequent)
- MAPK1 (mitogen-activated protein kinase 1): Noonan syndrome 13 (OMIM:619087, 1/7)
- NRAS (NRAS proto-oncogene, GTPase): Noonan syndrome 6 (OMIM:613224, 2/2)
- PDE11A (phosphodiesterase 11A): Carney complex (ORPHA:1359, frequent)
- PORCN (porcupine O-acyltransferase): Focal dermal hypoplasia (ORPHA:2092, frequent)
- PRKAR1A (protein kinase cAMP-dependent type I regulatory subunit alpha): Carney complex, type 1 (OMIM:160980, 8/11); Carney complex (ORPHA:1359, frequent)
- PTPN11 (protein tyrosine phosphatase non-receptor type 11): LEOPARD syndrome 1 (OMIM:151100, 9/9); Noonan syndrome with multiple lentigines (ORPHA:500, very frequent)
- RAF1 (Raf-1 proto-oncogene, serine/threonine kinase): LEOPARD syndrome 2 (OMIM:611554); Noonan syndrome 5 (OMIM:611553, 4/23); Noonan syndrome with multiple lentigines (ORPHA:500, very frequent)
- SHOC2 (SHOC2 leucine rich repeat scaffold protein): Noonan syndrome-like disorder with loose anagen hair 1 (OMIM:607721, 2/8)
- SMARCAL1 (SNF2 related chromatin remodeling annealing helicase 1): Schimke immuno-osseous dysplasia (ORPHA:1830, frequent)
- STK11 (serine/threonine kinase 11): Peutz-Jeghers syndrome (ORPHA:2869, very frequent)
